estrogen receptor signaling pathway
Homo sapiens, Gene Ontology annotations

A nuclear receptor-mediated signaling pathway initiated by an estrogen binding to an intracellular receptor of the nuclear receptor protein family, and ending with regulation of a downstream cellular process, e.g. transcription.

Identifier: GO:0030520
Synonyms: intracellular estrogen receptor signaling pathway; nuclear receptor-mediated estrogen signaling pathway
Parent terms: is a nuclear receptor-mediated steroid hormone signaling pathway
Aspect: biological process
Evidence codes: IBA biological aspect of ancestor; IDA direct assay; IEA electronic annotation; IMP mutant phenotype; NAS non-traceable author statement; TAS traceable author statement

Genes annotated directly (20):
- AR (androgen receptor): involved in, IDA PMID:10428808
- PPARGC1B (PPARG coactivator 1 beta): involved in, IDA PMID:11854298
- CCDC62 (coiled-coil domain containing 62): involved in, IDA (has input ESR1) PMID:18563714; IDA (has input ESR2) PMID:19126643
- DDX5 (DEAD-box helicase 5): involved in, IMP PMID:24275493
- RBFOX2 (RNA binding fox-1 homolog 2): involved in, IDA PMID:11875103
- POU4F2 (POU class 4 homeobox 2): involved in, IDA PMID:21241485
- GPER1 (G protein-coupled estrogen receptor 1): involved in, IBA
- TADA3 (transcriptional adaptor 3): involved in, TAS PMID:20413580
- EGLN2 (egl-9 family hypoxia inducible factor 2): involved in, NAS PMID:11850811
- DEFA3 (defensin alpha 3): involved in, IDA PMID:21861873
- ESR2 (estrogen receptor 2): involved in, TAS PMID:11181953; IDA PMID:24033289; IEA; IBA
- ESR1 (estrogen receptor 1): involved in, IDA PMID:15831516; NAS PMID:3753802; IDA PMID:9338790; IDA PMID:9841876; 2 more
- NCOA4 (nuclear receptor coactivator 4): involved in, NAS PMID:10428808
- TRIP4 (thyroid hormone receptor interactor 4): involved in, IDA PMID:25219498
- DEFA1 (defensin alpha 1): involved in, IDA PMID:21861873
- PADI2 (peptidyl arginine deiminase 2): involved in, IMP PMID:22853951
- SAFB (scaffold attachment factor B): involved in, IBA
- DDX54 (DEAD-box helicase 54): involved in, TAS PMID:12466272
- DDX17 (DEAD-box helicase 17): involved in, IMP PMID:24275493
- NCOA1 (nuclear receptor coactivator 1): involved in, IDA PMID:7481822
